Gene set: dichlorvos CTD 00004426
Species: Homo sapiens
Database: Enrichr library DSigDB
Set type: genes related to a drug: targets, kinase assay hits, perturbation signatures and literature links
Resource: http://tanlab.ucdenver.edu/DSigDB/DSigDBv1.0/

Genes (29):
- CCND1 (cyclin D1)
- ALB (albumin)
- GZMB (granzyme B)
- APP (amyloid beta precursor protein)
- GMNN (geminin DNA replication inhibitor)
- NR1I2 (nuclear receptor subfamily 1 group I member 2)
- NFE2L2 (NFE2 like bZIP transcription factor 2)
- GZMK (granzyme K)
- CHRNB2 (cholinergic receptor nicotinic beta 2 subunit)
- RB1 (RB transcriptional corepressor 1)
- BCHE (butyrylcholinesterase)
- GNLY (granulysin)
- CDKN1B (cyclin dependent kinase inhibitor 1B)
- ESR1 (estrogen receptor 1)
- CCNE1 (cyclin E1)
- AR (androgen receptor)
- PNPLA6 (patatin like domain 6, lysophospholipase)
- TDP1 (tyrosyl-DNA phosphodiesterase 1)
- PRF1 (perforin 1)
- GZMA (granzyme A)
- CHRNA4 (cholinergic receptor nicotinic alpha 4 subunit)
- KLK3 (kallikrein related peptidase 3)
- TF (transferrin)
- APEH (acylaminoacyl-peptide hydrolase)
- PPARG (peroxisome proliferator activated receptor gamma)
- CXCL8 (C-X-C motif chemokine ligand 8)
- CASP3 (caspase 3)
- ACHE (acetylcholinesterase (Yt blood group))
- LCAT (lecithin-cholesterol acyltransferase)
